Phenotype: absent notochord
Species: Xenopus laevis
Database: Xenbase phenotype annotations
Description: Absence of notochord.
Identifier: XPO:0103303
Synonyms: missing notochord

Genes whose perturbation gives this phenotype (3):
- notch1.L (notch 1 receptor L homeolog): mRNA injection PMID:21276789
- notch1.S (notch 1 receptor S homeolog): mRNA injection PMID:21276789
- rab7a.L (RAB7A, member RAS oncogene family L homeolog): morpholino injection PMID:34096568
